response to interleukin-2
Homo sapiens, Gene Ontology annotations

Any process that results in a change in state or activity of a cell or an organism (in terms of movement, secretion, enzyme production, gene expression, etc.) as a result of an interleukin-2 stimulus.

Identifier: GO:0070669
Synonyms: response to IL-2
Parent terms: is a response to cytokine
Child terms with annotated genes: cellular response to interleukin-2 (8)
Aspect: biological process
Evidence codes: IEA electronic annotation; ISS sequence or structural similarity; TAS traceable author statement

Genes annotated directly (2):
- JAK3 (Janus kinase 3): involved in, TAS PMID:9973401
- CITED1 (Cbp/p300 interacting transactivator with ED-rich tail 1): involved in, ISS; IEA

Further genes annotated to more specific terms (7):
- IL2 (interleukin 2)
- IL2RA (interleukin 2 receptor subunit alpha)
- IL2RB (interleukin 2 receptor subunit beta)
- IL2RG (interleukin 2 receptor subunit gamma)
- JAK1 (Janus kinase 1)
- STAT3 (signal transducer and activator of transcription 3)
- STAT5A (signal transducer and activator of transcription 5A)
